Set: basal regeneration epithelium
Species: Danio rerio
Database: FishEnrichr library Phenotype GeneRIF Predicted zscore
Set type: genes predicted for the term from their co-expression with genes already linked to it

Genes (93):
cyp26b1, ccn2a, dlx3b, serpine1, cxcl18b, acvrl1, mvp, rhoua, foxc1b, plxnb2a.1, gpc4, lama5, f10, itgb1a, amotl2a, jdp2b, igf2b, ephb4b, dpt, prdm5, tgfb3, cavin1b, timp2a, mdka, meis1b,
fzd2, lum, pdgfra, sema3d, angptl2b, col1a1b, dusp6, yap1, cd2ap, ccdc80, crip2, col1a1a, itgav, entpd5a, mafba, notch2, wls, hapln1a, ybx1, sdc2, cav1, krt8, sparc, rbp4, wnt5b,
hmcn2, msna, sdc4, ctsk, plod1a, creb3l2, cnn2, mmp14b, net1, erbb2, mgp, ehd1b, fgfr2, klf6a, ackr3b, il6st, pdgfrb, fn1b, abcc6a, mmp14a, loxl3b, fn1a, rasl11b, adgra2, shhb,
slit3, cdon, col18a1a, myo1cb, spry4, piezo1, vclb, mmp2, cdh2, ltbp3, angptl1a, serpinh1b, gas6, boc, mmp15a, smad1, col12a1b, myo1b
